Organism: Homo sapiens
Source: miEAA, GO Annotations indirect mature

microRNAs (85):
- hsa-let-7a-5p
- hsa-let-7b-5p
- hsa-let-7c-3p
- hsa-miR-100-5p
- hsa-miR-106a-5p
- hsa-miR-106b-5p
- hsa-miR-1178-5p
- hsa-miR-1182
- hsa-miR-1258
- hsa-miR-130b-3p
- hsa-miR-132-3p
- hsa-miR-136-5p
- hsa-miR-141-3p
- hsa-miR-149-5p
- hsa-miR-17-5p
- hsa-miR-1827
- hsa-miR-183-5p
- hsa-miR-18a-3p
- hsa-miR-192-5p
- hsa-miR-193b-3p
- hsa-miR-20a-5p
- hsa-miR-20b-5p
- hsa-miR-21-5p
- hsa-miR-210-3p
- hsa-miR-212-3p
- hsa-miR-215-5p
- hsa-miR-221-3p
- hsa-miR-23b-3p
- hsa-miR-2467-3p
- hsa-miR-26a-5p
- hsa-miR-26b-5p
- hsa-miR-300
- hsa-miR-30b-5p
- hsa-miR-3152-3p
- hsa-miR-3163
- hsa-miR-3176
- hsa-miR-3190-5p
- hsa-miR-335-5p
- hsa-miR-3614-5p
- hsa-miR-369-3p
- hsa-miR-3909
- hsa-miR-3922-3p
- hsa-miR-3936
- hsa-miR-421
- hsa-miR-4318
- hsa-miR-4325
- hsa-miR-4435
- hsa-miR-4436a
- hsa-miR-4436b-3p
- hsa-miR-450b-3p
- hsa-miR-4632-5p
- hsa-miR-4666b
- hsa-miR-4693-5p
- hsa-miR-4700-3p
- hsa-miR-4738-5p
- hsa-miR-4760-3p
- hsa-miR-4779
- hsa-miR-494-3p
- hsa-miR-5000-3p
- hsa-miR-5089-5p
- hsa-miR-519a-3p
- hsa-miR-519b-3p
- hsa-miR-519c-3p
- hsa-miR-519d-3p
- hsa-miR-526b-3p
- hsa-miR-5689
- hsa-miR-590-5p
- hsa-miR-604
- hsa-miR-615-3p
- hsa-miR-647
- hsa-miR-6513-5p
- hsa-miR-664a-3p
- hsa-miR-6728-5p
- hsa-miR-6735-5p
- hsa-miR-675-5p
- hsa-miR-6762-3p
- hsa-miR-6842-3p
- hsa-miR-6852-3p
- hsa-miR-6879-5p
- hsa-miR-769-3p
- hsa-miR-7843-5p
- hsa-miR-892a
- hsa-miR-92a-3p
- hsa-miR-93-5p
- hsa-miR-99a-5p

microRNA set: maintenance of mitotic sister chromatid cohesion (GO:0034088)
